Irf4 (interferon regulatory factor 4) (part 3 of 5)
Mus musculus, UniBind robust binding sites

Method: ChIP-seq peaks with a well-placed motif match, within 1000 bases of a transcription start site; from most of the collection's experiments

Genes with a site, most supported first, continued:
AI597479 Uxs1 Rps27a-ps1 Nemp2 Ormdl1 Pms1 Gm28778 Osgepl1 Stk17b Mars2 Gm29596 ENSMUSG00000089093 Gm26287 Cyp20a1 Fastkd2 Mdh1b Pnkd Ctdsp1 Rnf25 Stk36 Tuba4a Gm29519 Armc9 Nucleolin ENSMUSG00000073627
Ptma Gm38365 Gm38130 Scly Otos Atg4b Macir Dsel Ccdc93 Mgat5 Acmsd Cd55 ENSMUSG00000085526 Gm37084 Gm37120 Lax1 Atp2b4 Tmem183a Mgat4f Ptpn7 Phlda3 Zbtb41 Cdc73 ENSMUSG00000102095 Edem3
Gm15479 Gm46246 Gm37052 ENSMUSG00000066752 Prrc2c Slc19a2 Gm32569 Gm37469 Aldh9a1 Tomm40l Alyref2 ENSMUSG00000094668 Gm7804 Opn3 Chml Ahctf1 ENSMUSG00000073486 Parp1 Tmem63a Srp9 Degs1 Capn2 Aida Brox Rpl21-ps1
Gm37800 Bpnt1 Gm37074 Slc30a1 Utp25 Lamb3 A330023F24Rik Gm16897 Cr1l Fbxo5 Lrp11 Lats1 Gm48614 ENSMUSG00000112146 4930598N05Rik Gm20125 Pex7 Myb Gm33728 4930455C13Rik ENSMUSG00000097352 Echdc1 ENSMUSG00000110830 Hdac2 Fyn
Amd1 Sesn1 Afg1l ENSMUSG00000086434 ENSMUSG00000111293 Pdss2 ENSMUSG00000111377 Hsf2 4930467K11Rik Ccdc138 D830039M14Rik Ppa1 Ddx50 Slc25a16 1110002J07Rik Gm26576 Reep3 Tmem26 Ube2d1 Ipmk Adora2a Derl3 Prmt2 Mcm3ap Ybey
ENSMUSG00000112623 Polrmt Cnn2 Gm15124 Gm15123 Rexo1 Izumo4 Ap3d1 Timm13 Sgta Cactin Ncln Zfp938 Appl2 Platr7 Rfx4 Ascl4 Gnptab Amdhd1 Ccdc38 Nudt4 Lum Dusp6 ENSMUSG00000112544 Csrp2
Bbs10 Cpsf6 Dyrk2 Tbc1d30 Mir8104 ENSMUSG00000112417 Mon2 Usp15 ENSMUSG00000099088 Gm4129 Ctdsp2 Nab2 Hsd17b6 Timeless Cnpy2 Gm29585 Gm26876 Rab5b Dgka Ormdl2 Sarnp Tmt1b Gm12592 Slc35e4 Gm24000
Hus1 ENSMUSG00000073145 Spred2 Lgalsl Gm12037 B3gnt2 ENSMUSG00000092626 Zrsr1 Cct4 Usp34 Rel Cfap36 Bod1 Fbxw11 Lcp2 Spdl1 Mapk9 Rnf130 Tbc1d9b Hnrnph1 Zfp354c Hnrnpab Nhp2 Rmnd5b N4bp3
D930048N14Rik Sec24a Gm12204 Aff4 Il4 Irf1 Gm12223 Csf2 Anxa6 Slc36a1 Faxdc2 Gm12258 2810021J22Rik Guk1 Zfp867 Nlrp3 Flcn ENSMUSG00000087249 Cops3 Nt5m Pemt Rai1 Flii Dhrs7b Map2k3os
Ncor1 Snord49b 2410006H16Rik Zkscan6 Ndel1 Aurkb Kcnab3 Slc2a4 Dvl2 Acadvl Pelp1 Psmb6 Atp2a3 Srr Smg6 Mir212 Ovca2 Slc43a2 Abr Taok1 Rab34 Sarm1 Poldip2 Vma12 Tmem97
Ccnq Nos2 Lgals9 ENSMUSG00000070354 Evi2a Cdk5r1 Rffl Heatr6 Lhx1 Ggnbp2 Dhx40 ENSMUSG00000098641 ENSMUSG00000104896 Rnf43 Vezf1 ENSMUSG00000018378 ENSMUSG00000108634 Dgke Mmd Acsf2 Ppp1r9b Atp5mc1 Nfe2l1 Pnpo Mllt6
Cacnb1 Rpl19 Fbxl20 Mien1 Gm22059 Krtap9-21 Stat5a Naglu ENSMUSG00000065767 Tmub2 Ubtf Dcakd Nmt1 Itgb3 Map3k3 1810010H24Rik Bptf Helz Arsg Slc16a6 Fam20a Ttyh2 Rab37 Nat9 Slc38a12
Fads6 Kctd2 Atp5pd Jpt1 Gga3 Mrps7 Acox1 Ten1 Srp68 Birc5 Dnah17 Lgals3bp Cant1 Sgsh Slc26a11 Bahcc1 Slc25a10 ENSMUSG00000086929 Mafg Tbcd Rab10 Wdr35 Hpcal1 Klf11 Gm33308
ENSMUSG00000114141 Etv1 Gm47375 Scfd1 Gm22973 Mis18bp1 Klhdc2 Nemf ENSMUSG00000099250 ENSMUSG00000105145 ENSMUSG00000105398 Atl1 Map4k5 Sav1 Pygl ENSMUSG00000114028 Jkamp L3hypdh Pcnx4 Prkch Zbtb25 Gphn Gm48226 Sipa1l1 Acot6
Ptgr2 Jdp2 Gm47863 Batf Flvcr2 Angel1 Tmed8 Samd15 Adck1 Gm5655 Spata7 Zc3h14 1700064M15Rik Atxn3 Ifi27l2a ENSMUSG00000088789 Glrx5 Yy1 Gm34220 Hsp90aa1 Zfp839 Gm47474 Brf1 Ighv14-2 ENSMUSG00000102301
ENSMUSG00000093765 Esyt2 Gm48079 Ncapg2 D430020J02Rik Pitrm1 Idi1 Gm48574 Mtr Pgbd1 ENSMUSG00000085788 H2bc14 H4c9 Zfp322a C230035I16Rik ENSMUSG00000104750 H3c8 H2bc9 H3c7 H2bc6 ENSMUSG00000080741 H3c2 Carmil1 Aldh5a1 ENSMUSG00000086448
Irf4 Fam50b Fars2 Lyrm4 ENSMUSG00000100932 Gm47754 Gfod1 Nol7 Dtnbp1 ENSMUSG00000114681 ENSMUSG00000097375 Spin1 Sema4d Gm37872 Nsd1 Mxd3 Prr7 Zfp708 Zfp458 Zfp874b Med10 Lpcat1 Rfesd Arsk Skic3
Polr3g Mblac2 Ccnh Zcchc9 Msh3 Dhfr Serinc5 Mtx3 Homer1 F2rl2 Poc5 Polk Cert1 Plp2rt Gm5086 Ankra2 Utp15 Bdp1 Gtf2h2 Ocln ENSMUSG00000047643 Erbin Trappc13 Trim23 Shld3
Lrrc70 Elovl7 Gm48879 Il6st Gm3226 Ccno Mrps30 ENSMUSG00000097411 Gm48781 Vcl Rps24 Gm26660 Zmiz1 Gm49616 Glt8d1 Spcs1 Capn7 Eaf1 Mettl6 Gm49032 Dlgap5 Parp2 Rpph1 Gm49086 Hnrnpc
Or4e2 Traj26 Traj25 Traj21 Traj20 Traj11 Dad1 Abhd4 ENSMUSG00000115767 Haus4 ENSMUSG00000040840 Acin1 Dhrs4 Dcaf11 ENSMUSG00000053588 2410022M11Rik Mtmr6 Ctsb Mtmr9 Pbk ENSMUSG00000114618 ENSMUSG00000114621 Lrch1 Gm4278 Vwa8
Naa16 Pcdh17 Tdrd3 Mzt1 Gpr180 Stk24 ENSMUSG00000102112 Selenop Lmbrd2 Skp2 Tars1 Drosha 6030458C11Rik Gm5468 Myo10 Retreg1 Trio Laptm4b Cox6c Spag1 Gm49312 Trps1 Eif3h Gm9920 Fam91a1
Ndufb9 Tatdn1 Asap1 Phf20l1 ENSMUSG00000116289 St3gal1 Trappc9 Puf60 Hgh1 Vps28 Lrrc14 Recql4 Lrrc24 Zfp647 Apol7e Kctd17 Il2rb ENSMUSG00000084864 Pdxp Tomm22 Josd1 Gm16575 Cbx6 Npcd Ep300
ENSMUSG00000103520 Ndufa6 Pacsin2 Ttll1 Mcat Siral2 Trmu Gm49548 Hdac10 Chkb ENSMUSG00000079242 Gm44502 C230037L18Rik Asb8 Ccnt1 Cacnb3 Ddn ENSMUSG00000116223 Tuba1b Tuba1a Gm49450 Fmnl3 Gm16537 Gm5475 Letmd1
ENSMUSG00000097827 I730030J21Rik Nr4a1 Zfp740 ENSMUSG00000052414 Atf7 D930007P13Rik Mgrn1 Mettl22 Usp7 Ciita Tnp2 Rsl1d1 2610020C07Rik Cebpd Dnm1l Ppm1f Ppil2 Dgcr8 Tbx1 Ufd1 ENSMUSG00000060811 A930003A15Rik ENSMUSG00000099233 Gm49598
Klhl24 Eif4g1 St6gal1 Cldn1 Lsg1 Bdh1 Gm15743 Dlg1 Pigz Gm49731 Osbpl11 Itgb5 Ccdc14 Casr Rabl3 Gtf2e1 Pla1a Adprh ENSMUSG00000097576 4932412D23Rik Zbtb20 Atg3 Slc35a5 Abhd10 Nectin3
Cep97 Pcnp Tomm70a Rbm11 Nrip1 Gm30726 Gm2349 App Tiam1 Scaf4 Mis18a Il10rb Mrps6 Slc5a3 Gm49711 Setd4 Get1 Zbtb21 A630089N07Rik Gm41517 ENSMUSG00000116691 Serac1 Gtf2h5 ENSMUSG00000023809 Gm6553
Sft2d1 4930506C21Rik Gm49987 Prkn Pacrg Fam120b Prdm9 Zfp677 Zfp948 Kremen2 Srrm2 Atp6v0c Abca3 Eci1 Pgp Noxo1 Gfer Jpt2 Antkmt Jmjd8 Axin1 Ggnbp1 Bak1 Itpr3 Nudt3
Gm49741 Snrpc Tcp11 Gm50238 ENSMUSG00000002250 Fkbp5 ENSMUSG00000087693 Kctd20 ENSMUSG00000117080 Stk38 BC004004 Fgd2 Tbc1d22b Tmem217b Gm28052 ENSMUSG00000089622 Gm50103 Rab11b ENSMUSG00000090952 Tapbp Pfdn6 Wdr46 ENSMUSG00000096022 D17H6S53E Gm20522
Bag6 Gm16181 H2-Q10 Gm52987 H2-T23 Gm20447 Mog Cd2ap Tnfrsf21 Cdc5l B230354K17Rik Vegfa Mad2l1bp Ppp2r5d Tbc1d5 Pot1b Sema6b Ticam1 Ranbp3 Mllt1 Tnfsf9 Fbxl17 Txndc2 Ralbp1 ENSMUSG00000117335
Twsg1 Gm49902 Crim1 ENSMUSG00000117648 Thumpd2 Mta3 Haao ENSMUSG00000096415 Prkce Epas1 Socs5 Ttc7 Gm20939 Lyzl1 Mtpap Wac ENSMUSG00000117505 Esco1 Gm29199 Kctd1 Rnf125 Rprd1a Mir6361 Stard4 Apc
Gm10548 Brd8 Kif20a Kdm3b Egr1 Wdr55 Pcdhgc3 Rnf14 Spry4 ENSMUSG00000118257 Arhgap26 Yipf5 Prelid2 Eif1a Gm33732 Grpel2 1500015A07Rik ENSMUSG00000118163 Oacyl Mc5r Smad4 Elac1 Ska1 Cxxc1 Acaa2
ENSMUSG00000088689 Gm23119 Gm26202 Ctif Slc66a2 Gm50209 Ctdp1 Mbp 4930445N18Rik Cpt1a ENSMUSG00000117739 Gstp1 Aip Tmem134 Ptprcap Clcf1 ENSMUSG00000117873 Pold4 Brms1 ENSMUSG00000117959 Cfl1 Snx32 Gm31166 Gm16538 Scyl1
ENSMUSG00000098974 Sac3d1 Ppp2r5b Atg2a Ubxn1 ENSMUSG00000114220 Incenp ENSMUSG00000118100 Gm50346 Tmem216 Tmem138 Cyb561a3 Oosp1 ENSMUSG00000117711 ENSMUSG00000046388 Gm50280 Gcnt1 Carnmt1 Klf9 Smc5 Zng1 Ak3 Ermp1 Brd10 Pten
Rpp30 Kif11 Gm23300 Tbc1d12 Pgam1 Mms19 Ubtd1 Avpi1 Bloc1s2 Kazald1 Tlx1 Dpcd Fbxw4 Ldb1 Arl3 Sfxn2 Cfap43 Xpnpep1 Pdcd4 Pdzd8 Prlhr Phyh ENSMUSG00000087485 Itih5 Mir297a-4
Mir669h Mir669i ENSMUSG00000080686 ENSMUSG00000102196 Cacnb2 ENSMUSG00000075525 Nebl Bmi1 4930447M23Rik Gm13343 Arhgap21 Gm13375 Apbb1ip Mrpl41 Tor4a Edf1 Ubac1 Ralgds Cfap77 Urm1 Gle1 Set Kyat1 Nup188 Dolk
Fnbp1 ENSMUSG00000090157 Pomt1 ENSMUSG00000086216 Dnm1 Slc25a25 Gm37169 Fpgs ENSMUSG00000085397 Zbtb34 Gapvd1 Phf19 Gsn Gm44063 Strbp Dennd1a Scai Gm13481 Cytip Wdsub1 Gca Ttc21b Fastkd1 Ssb Dlx2
Sp3 ENSMUSG00000086546 Gm13708 Mtx2 Gm13652 ENSMUSG00000100303 ENSMUSG00000086813 Fam171b Fnbp4 Ddb2 Harbi1 Atg13 Cat ENSMUSG00000083495 Hipk3 Elp4 Immp1l Ccdc34 Scg5 Cdin1 Gm13977 Fam98b Rasgrp1 Vps18 Oip5os1
Nusap1 Oip5 Ehd4 Tmem87a Ganc Haus2 Lrrc57 Hypk Serinc4 Mfap1b ENSMUSG00000089480 ENSMUSG00000098024 Usp50 Trpm7 Stard7 Fahd2a Mrps5 Gm23101 Gm14010 Zc3h8 Gm14029 Mrps26 4930473A02Rik Itpa Cenpb
Pank2 AU019990 Kat14 Pet117 Polr3f Dzank1 Nxt1 Gzf1 Id1 E2f1 Zfp341 ENSMUSG00000097602 Cep250 Phf20 Rab5if 5430405H02Rik Snhg17 Actr5 Sack1d Srsf6 Mybl2 Tox2 Fitm2 ENSMUSG00000053353 Ywhab
Arfgef2 Cse1l Cebpb Zfp217 Rab22a Ppp4r1l-ps Stx16 Atp5f1e Prelid3b Tpd52l2 Fabp5 Lrrcc1 ENSMUSG00000048106 Gm43671 Gm43672 Fndc3b Skil ENSMUSG00000098254 Exosc9 Ccna2 Gm43439 ENSMUSG00000105297 Jade1 ENSMUSG00000103843 ENSMUSG00000102715
Naa15 Gm20402 Gm43098 Gm26850 Gmps ENSMUSG00000097968 Nmd3 Platr10 Ppid Map9 Lrba Etv3 Etv3l Prcc Mettl25b Isg20l2 Hapln2 Scamp3 Thbs3 Muc1 Adam15 Gm15417 Vps72 Mir8099-1 Ensa
Adamtsl4 Rprd2 Aph1a Anp32e Gm15444 ENSMUSG00000106431 ENSMUSG00000097299 ENSMUSG00000097539 Pias3 Ttf2 Cd2 Slc22a15 ENSMUSG00000088016 ENSMUSG00000104973 Capza1 Gm43331 Gstm1 Gpsm2 Vav3 Gm4610 Mettl14 ENSMUSG00000104579 Lef1 Gm37228 Slc39a8
Bank1 Tspan5 Kyat3 Bcl10 ENSMUSG00000105698 ENSMUSG00000065463 Gm43400 Acadm Zranb2 ENSMUSG00000105834 Lrrc40 Gm43362 Rab2a Chd7 Plekhf2 Aco1 Dnaja1 Mir207 Bag1 Chmp5 Gm26049 Kif24 Nudt2 Vcp Pigo
Glipr2 Rnf38 Polr1e Fbxo10 Exosc3 Dcaf10 Ncbp1 Tstd2 Gm12434 Erp44 Invs Tex10 Rad23b ENSMUSG00000085654 Gm12538 Snx30 Whrn Psip1 Ccdc171 Mir491 Ifna14 Ifna4 Mir31 Mtap Gm12609
Plaa Tm2d1 ENSMUSG00000088548 Cc2d1b Gm12743 Osbpl9 Stil Tmem69 Ccdc163 Mmachc Urod Hectd3 Dynlt4 Tmem53 Armh1 Rnf220 Gm12862 Ctps1 Gm8439 Exo5 ENSMUSG00000082891 Gm12900 Pabpc4 Mycbp Yrdc
1110065P20Rik Meaf6 Gm12932 Zc3h12a Oscp1 Zmym4 Ccdc28b Txlna Gm12967 ENSMUSG00000099322 Ptpru Gm12981 Tmem222 Sh3bgrl3 Pafah2 Aunip Mtfr1l Pnrc2 ENSMUSG00000059291 Hnrnpr ENSMUSG00000101493 Ece1 Pink1 ENSMUSG00000098364 Pla2g2c
Ubxn10 Micos10 Emc1 Ubr4 Aldh4a1 Sdhb Zbtb17 Spen Ddi2 Dnajc16 Dffa Gm24381 Phf13 Zbtb48 Gm13645 Kcnab2 Wrap73 Arhgef16 Tnfrsf14 Ski Tnfrsf18 ENSMUSG00000106588 Dbf4 Slc25a40 Pmpcb
Orc5 6030443J06Rik Tomm7 Slc4a2 Agap3 ENSMUSG00000104190 Chpf2 1700096K18Rik Rbm33 Nom1 Gm4961 Preb Cad Nrbp1 Gm9970 Pisd Ctbp1 Poln Haus3 Fam193a Msantd1 Sh3tc1 Slc2a9 Wdr1 Rab28
Zcchc4 Anapc4 Rbpj C030018K13Rik Rbm47 Gm26725 1700126H18Rik Apbb2 Slc30a9 Atp8a1 Gm5108 Atp10d Gm43499 Fryl Dcun1d4 Snora26 Dancr Gm43416 Fip1l1 Srp72 Grsf1 Pf4 Cdkl2 Sdad1 Bmp2k
Hnrnpdl Arhgap24 Gbp11 Tgfbr3 Gfi1 ENSMUSG00000090030 Zfp605 Ep400 Pus1 Coro1c Myo1h ENSMUSG00000086054 Hnf1aos2 Srsf9 Cox6a1 ENSMUSG00000107288 Gm13832 ENSMUSG00000094377 ENSMUSG00000081282 Pxn Rplp0 Gcn1 Rab35 1110006O24Rik Spring1
Rnft2 Rpl6 Gm26205 Acad10 Brap Vps29 Rad9b Camkk2 Gm43684 Orai1 ENSMUSG00000106555 Diablo Ccdc62 Hip1r Kmt5a Ncor2 Ubc Gm10382 Slc15a4 Gm43474 Gm43480 Mir3965 Bud23 Dnajc30 Vps37d
Nsun5 Rhbdd2 Por Serpine1 Slc12a9 Lrch4 Zscan21 Mad1l1 Eif3b Chst12 Gm43703 Brat1 Card11 Sdk1 Radil Tnrc18 Fbxl18 Spdye4b Rbak Rac1 Cyth3 Usp42 Lmtk2 Tecpr1 Gm43267
Zkscan5 Gm15739 Mtif3 Lnx2 ENSMUSG00000106899 Uspl1 Mm2pr Vps50 Glcci1 Mdfic Tes Capza2 Ing3 Mtpn Dennd11 Trbv4 Trbv19 Trbd1 Trbd2 Ephb6 Casp2 Zfp786 Zfp956 Zfp746 Gimap9
Gm7932 Hnrnpa2b1 Hoxa3 Gm28308 Gm25910 Igkv14-126 ENSMUSG00000106403 Igkv10-95 Igkv19-93 Igkv12-89 Eif2ak3 Gm23346 Rnf103 Chmp3 ENSMUSG00000107406 Vamp8 Mat2a Particl Kcmf1 Pole4 Mrpl53 ENSMUSG00000087578 Mob1a Bola3 B230319C09Rik
Tet3 Pcbp1 2610306M01Rik Cnbp ENSMUSG00000107798 Copg1 Hmces Gm26636 Gm44204 Iqsec1 Tmem43 Arl6ip5 Gm6681 Edem1 Tada3 Arpc4 Vhl Atg7 Mkrn2 Plxnd1 Zfp422 Csgalnact2 Zfp248 Cacna1c Fbxl14
Gm15856 Phc1 Atn1 Gm45234 Mlf2 Mir7045 Klri2 Klra5 Smim10l1 Lrp6 Cdkn1b Fam234b Strap Recql Golt1b Etfrf1 Dnai7 Kras Gm15706 ENSMUSG00000087277 Stk38l Ipo8 2610017A05Rik Etfbkmt Tfpt
Prpf31 Cnot3 Isoc2b Ssc5d Zfp579 Zfp865 Gm45069 Zfp28 Gm16306 Smim17 Strn4 Prkd2 Mir3100 Fbxo46 Gm16174 Smg9 Cadm4 Phldb3 Rps19 Zfp574 ENSMUSG00000108523 B9d2 Hnrnpul1 Zfp780b Gm44710
Zfp36 Gm44699 Dpf1 Zfp27 Zfp383 Zfp14 E130208F15Rik Kmt2b Mir3569 Gapdhs Gramd1a Gpi1 ENSMUSG00000108737 Garre1 ENSMUSG00000108332 Plekhf1 Gm44573 Siglecg Gm44818 Ctu1 ENSMUSG00000108783 1700028J19Rik 2410002F23Rik Gm28496 Pold1
Atf5 Fuz Scaf1 Rpl13a Kdelr1 Spty2d1 Fancf Gm44936 Nsmce3 ENSMUSG00000052629 ENSMUSG00000059146 Rlbp1 Sema4b Ttll13 Whamm ENSMUSG00000109383 4933430H16Rik Stard5 Gm16638 Tlnrd1 Mesd Gm49493 2610206C17Rik Zfand6 Tmem135
Gm44995 Crebzf Tmem126a Gm44907 Prcp Usp35 Kctd21 Gdpd5 Atg16l2 ENSMUSG00000110195 Gm45399 Trim68 Taf10 Nrip3 Ipo7 Gm45819 Gm45355 Xylt1 Vps35l ENSMUSG00000108979 Slc68a2 Cdr2 Scnn1g Ubfd1 Ears2
Prkcb Kdm8 Nsmce1 Il21r Sh2b1 Zfp764 Rnf40 Cfap119 Pycard Gm45205 Trim72 Gm44672 Tacc2 Plekha1 ENSMUSG00000086108 Acadsb Ikzf5 Bub3 Oat Mki67 Lrrc27 Gm45328 Pwwp2b Rpl21-ps13 Zfp511
Tubgcp2 Ric8a Pgghg Hras Lrrc56 Rassf7 Cd151 Tspan4 Mrpl23 Nap1l4 Cars1 ENSMUSG00000086828 Pex11g Mcoln1 Map2k7 Gm49320 Cers4 Arglu1 Mir7654 Lig4 Ankrd10 Mir7238 Tubgcp3 4931415C17Rik Lamp1
Slc9d1 Dcun1d2 ENSMUSG00000107742 Coprs Agpat5 Nek3 Vps36 Gm45555 Gpat4 ENSMUSG00000103925 Pomk Thap1 Plpbp ENSMUSG00000091154 ENSMUSG00000110178 Eri1 Fgf20 Mir7666 Gm45360 Palld Gm10033 Cilp2 Sugp1 Mau2 Tmem161a
Ssbp4 Mast3 Arrdc2 ENSMUSG00000110685 Hsh2d Fam32a Gab1 ENSMUSG00000109587 ENSMUSG00000090732 Il27ra D8Ertd738e Prdx2 Thsd8 Junb Hook2 Get3 Trir Wdr83 Wdr83os Tent4b Gm6658 Katnb1 Zfp319 Cmtm3 Dync1li2
ENSMUSG00000110630 ENSMUSG00000064494 Tradd Fbxl8 Tsnaxip1 Cenpt Thap11 Tango6 Ddx19a Rfwd3 Znrf1 Gm23677 Atmin Mthfsd Fbxo31 Cyba Cdt1 Spg7 Cdk10 Gm15775 Fsaf1 Gnpat Exoc8 Sprtn Sipa1l2
Mir101c Msantd4 Ccdc82 Mtmr2 Gm47321 Gm47319 Gm24455 Gm24299 Icam5 Dnm2 AB124611 Elof1 ENSMUSG00000111856 Zfp809 ENSMUSG00000098940 Dpy19l1 Gm47772 Gm31408 Kcnj1 Gm31871 ENSMUSG00000053889 Tirap Rpusd4 Sir2l1 Hyls1
Pate2 Vwa5a ENSMUSG00000086360 Tbcel Usp2 Arcn1 Tmem25 Gm48702 Atp5mg Gm48720 Mir7086 Sidt2 Bco2 Il18 Ppp2r1b Cul5 Gm16124 Peak1 Snupn Ptpn9 ENSMUSG00000074284 Sin3a Neil1 Gm47271 Myo9a
Senp8 Gm20275 Rplp1 Glce Mir5133 Snapc5 Rab11a Pdcd7 Gm28731 Tex9 Rsl24d1 Arpp19 Gclc Mei4 Gm2109 Syncrip Bcl2a1b Gm29094 Plscr2 Atp1b3 Pik3cb Gm7364 Nphp3 Gm33054 Wdr82
Twf2 Mapkapk3 Rbm5 Mon1a Gm37401 Slc26a6 Trex1 Plxnb1 Kif9 Klhl18 Nbeal2 Gm42470 Als2cl Tmie Arpp21 Bcl2a1c Cmtm7 Stt3b Tgfbr2 Cmc1 Gm17399 Ctdspl Gm2415 Exog 4930516B21Rik
Gorasp1 Ttc21a Ccr8 Rpsa Eif1b D830035M03Rik 5830454E08Rik Ulk4 ENSMUSG00000110863 Sec22c Gm26797 Sacm1l Fyco1 Ccr1 Zfp300 Rpl39 Elf4 Mtmr1 Zfp275 Bcap31 Abcd1 Idh3g Ssr4 Fam3a Tbl1x
Klhl15 Spin4 Amer1 Yipf6 Taf1 ENSMUSG00000084284 ENSMUSG00000098262 Jpx ENSMUSG00000099189 Zdhhc15 Pgk1 ENSMUSG00000082939 Gm14882 Brwd3 2810403D21Rik Zmat1 Nxf7 Gprasp1 Armcx5 Prps1 Tsc22d3 Psmd10 Atg4a Apex2 Phf8
Gm15267 Rragb Sh3kbp1 Phka2 St18 ENSMUSG00000097797 ENSMUSG00000079671 Snhg6 Eloc D030040B21Rik Tmem70 Sdhaf4 ENSMUSG00000102495 Bend6 Mir5103 ENSMUSG00000102336 Plekhb2 Lman2l Snord89 ENSMUSG00000102985 Gm16894 ENSMUSG00000041878 Gm26352 Gm17767 Gm37863
Boll 1700066M21Rik 4930558J18Rik Kctd18 Clk1 ENSMUSG00000099719 Abi2 ENSMUSG00000088973 ENSMUSG00000083118 Pard3b ENSMUSG00000098850 ENSMUSG00000102140 Plekhm3 Aamp Tmbim1 Zfand2b Ankzf1 Atg9a Glb1l Stk16 Farsb Serpine2 Gm38062 Agfg1 ENSMUSG00000093782
Sp110 Gm16094 Sp140 Nppc Gm37967 Gm19582 Ugt1a6b Gm15370 Hes6 Pdcd1 Gm53038 Pam Zcchc2 Gm7160 Phlpp1 Gm20753 ENSMUSG00000103348 Steap3 Rab3gap1 Yod1 Gm37368 Chit1 Ppfia4 Timm17a Gm26781
Camsap2 ENSMUSG00000104509 Zfp281 Platr23 Gm26979 ENSMUSG00000102822 Gm7266 Rgs18 ENSMUSG00000103238 Ncf2 Lamc1 A830008E24Rik Gm29282 Qsox1 Soat1 Ralgps2 ENSMUSG00000101905 Mettl13 ENSMUSG00000103383 Sft2d2 Mpc2 Pogk Uck2 ENSMUSG00000102909 Dusp12
Gm26620 ENSMUSG00000089838 B4galt3 Igsf8 ENSMUSG00000104351 Or10j3 Ifi202b Sccpdh Sde2 Pycr2 ENSMUSG00000089429 Lbr ENSMUSG00000102234 ENSMUSG00000094807 Dusp10 1700056E22Rik Mtarc2 Kctd3 Angel2 Nenf Ints7 Dtl Nek2 Gm38037 1700034H15Rik
Hhat Cr2 B430219N15Rik Gm31904 Ltv1 Fuca2 Gm48843 Map7 E030030I06Rik Epb41l2 Gm47834 Rev3l Traf3ip2os1 Cdk19 Scml4 ENSMUSG00000112212 Gm47580 Cep85l Gm47641 Tbc1d32 Pkib Gm23058 Anapc16 Ascc1 Slc29a3
Supv3l1 4930507D05Rik ENSMUSG00000088674 Rufy2 Sirt1 Zfp365 Rab36 Gstt1 Smarcb1 Ube2g2 Pfkl Aire Tpgs1 Rnf126 Wdr18 Polr2e Stk11 Mknk2 Sppl2b Lsm7 Apba3 Mrpl54 Tbxa2r Hmg20b Celf5
Gna15 BC025920 AU041133 Gm47073 Ric8b ENSMUSG00000056366 Nup37 Parpbp Utp20 Cdk17 Nr2c1 Gm49167 ENSMUSG00000055108 E2f7 Cct2 Ifngas1 Gm4065 ENSMUSG00000112402 Irak3 ENSMUSG00000112539 Srgap1 Avpr1a Mbd6 ENSMUSG00000092593 Arhgap9
Snord59a Cdk2 Pik3ip1 Smtn Mtfp1 Mir3060 Gm11961 Ascc2 Zmat5 Nefh Rasl10a Mrps24 Tmed4 Snhg15 Tbrg4 Upp1 Zpbp Gm11998 Rab1a Slc1a4 Peli1 Otx1 Fam161a Xpo1 Ahsa2
1700030C12Rik Gm47279 Sptbn1 Psme4 Npm1 Pank3 Nudcd2 Hmmr Gm12148 Adra1b ENSMUSG00000092889 ENSMUSG00000083017 Clint1 Garin3 Havcr2 ENSMUSG00000081791 Rasgef1c Sqstm1 Mgat4b Col23a1 Sar1b Xtbd1 Ppp2ca LOC118567943 Slc36a3os
Cnot8 Med9 Med9os Mief2 Natd1 Slc47a1 Sack1g Snord49a Trim16 Fbxw10 ENSMUSG00000086677 Hs3st3b1 Slc25a35 Vamp2 9130213A22Rik Tmem256 Acap1 Phf23 Dlg4 Med11 Slc25a11 Rnf167 Eno3 Ctns Tsr1
Mir132 Rpa1 Smyd4 Cpd Dhrs13 Dhrs13os Bltp2 Rab11fip4os1 Rhbdl3 Lig3 Gm11423 Nle1 Slfnlnc AA465934 Myo19 Pigw Rnft1 Supt4a Tmem100 Hlf Tob1 Mrpl27 Itga3 Dlx4 Slc35b1
Gm29477 Zfp652os Phospho1 Hoxb5 Skap1 ENSMUSG00000075586 Snx11 Tbx21 Mir7235 Kpnb1 Npepps Mrpl45 Srcin1 Epop Lasp1 Gm11629 Gm12352 Med24 Gm12359 Casc3 Cdc6 Ccr7 Smarce1 Krt222 Krt10
Klhl11 Kat2a Kcnh4 Plekhh3 Aarsd1 Arl4d Hexim2 Wnt3 ENSMUSG00000106014 Limd2 Ftsj3 Psmc5 Pecam1 Gm11714 Pitpnc1 ENSMUSG00000059706 ENSMUSG00000086733 Prkar1a ENSMUSG00000087259 Wbp2 Fbf1 Foxj1 Snord1c Mgat5b Tmc6
Afmid Tk1 Cep295nl Cbx4 Ccdc40 Tbc1d16 Eif4a3 Rptor Nploc4 Aspscr1 Rac3 Gps1 Rfng Fasn Gm11792 Foxk2 Gm48210 Ubxn2a Ldah Rock2 Cimip5 ENSMUSG00000113093 Gm47705 Dld Gm29541
Bcap29 F730043M19Rik Hdac9 Arl4aos Lsmem1 Dnajb9 Mir5627 Heatr5a Eapp Snx6 Mettl28 Srp54a Pnn Prpf39 Fkbp3 Klhdc1 Arf6 ENSMUSG00000052673 L2hgdh Dmac2l Trim9 ENSMUSG00000112945 Frmd6 ENSMUSG00000113900 Gpr135
ENSMUSG00000087700 Ppp2r5e Mthfd1 Gm47525 ENSMUSG00000112150 Rad51b Gm47766 Gm48242 Dpf3 Rbm25 Riox1 Gm26571 ENSMUSG00000113776 Fam161b Coq6 Irf2bpl Kcnk10 Gm10433 Gm20702 Golga5 ENSMUSG00000101862 Dicer1 ENSMUSG00000079359 Bcl11b Ccdc85c
Gm26912 Trmt61a Klc1 Siva1 Akt1 Clba1 9230104M06Rik Ighm ENSMUSG00000095571 ENSMUSG00000104452 Cdca7l Net1 Heatr1 Edaradd Gng4 Cdk13 Gm18131 H2ac14-ps ENSMUSG00000105580 4930557F10Rik 4930586N03Rik H2ac10 ENSMUSG00000105109 H4c6 H1f4
H4c3 H4c2 ENSMUSG00000075029 ENSMUSG00000082558 Scgn Cdkal1 Uqcrfs1 Gm29675 Gmds ENSMUSG00000113965 Wrnip1 Gm48706 Ly86 ENSMUSG00000100760 Eef1e1 Pak1ip1 A730081D07Rik Sirt5 Gm33195 5033430I15Rik Gm37238 Fam120a Bicd2 Syk Nfil3
Thoc3 Lman2 Rgs14 Macroh2a1 Tifab Ubqln1 Kif27 Tpbpa ENSMUSG00000076246 Zfp935 ENSMUSG00000113473 ENSMUSG00000096098 Gm47587 Cdc14b Ctsl Gm28557 Zfp456 Gm28041 Zfp748 9430065F17Rik ENSMUSG00000044081 Zfp65 Tert Trip13 Brd9
Gm47467 Gm47469 Mir9-2 ENSMUSG00000102969 Cox7c Tmem167 Xrcc4 Rps23 Atg10 Ssbp2 Zfyve16 Spz1 Zbed3 F2rl1 Enc1 Gm18134 Ptcd2 Mrps27 ENSMUSG00000114282 Ccnb1 Slc30a5 Srek1 Plk2 Setd9-ps Map3k1
ENSMUSG00000088991 Slc38a9 Mtrex Dhx29 Arl15 Pelo Gm10734 Nnt ENSMUSG00000116207 Tcstv4 Kctd6 Thoc7 Oxsm Rpl15 Nkiras1 Rtraf ENSMUSG00000114937 Ndst2 Gm23502 Polr3a Arf4 ENSMUSG00000090861 Hesx1 ENSMUSG00000093034 Tkt
Rft1 Stimate Bap1 Phf7 Glud1 Shld2 Ptger2 Ero1a ENSMUSG00000082475 Gmfb Cgrrf1 ENSMUSG00000061510 Fbxo34 Naa30 Ttc5 Trav6n-6 Trav14n-3 Traj52 Traj42 Traj41 Traj38 Traj34 Traj33 Traj32 Traj28
Traj27 Traj19 Traj15 1700123O20Rik Slc7a8 Zfhx2 Ap1g2 Gm23596 Emc9 Gm49747 Gm49299 ENSMUSG00000114820 Pspc1 Phf11d Cab39l Setdb2 Pinx1 Zfp395 Ebf2 Dock5 Egr3 Ppp3cc Gm4240 Sucla2 Lrrc63
Zc3h13 Gtf2f2 Tsc22d1 Gm49001 Sugt1 Cln5 Fbxl3 Ednrb Tgds Gm9395 ENSMUSG00000088749 Dnajc21 Amacr Mtmr12 ENSMUSG00000115641 Rida Pop1 Polr2k Rnf19a Ywhaz Ncald Gm22353 Rims2 Oxr1 Mir1907
ENSMUSG00000115137 Dscc1 Fbxo32 Tmem65 Rnf139 Gm49356 Washc5 Gm7086 Gm48947 Lratd2 ENSMUSG00000116498 Arc Top1mt Zc3h3 Gpaa1 Hsf1 Bop1 Catsperq Tonsl Kifc2 Slc33a2 Myh9 Ift27 Gm49694 Sh3bp1
Lgals1 Pick1 Gm49486 ENSMUSG00000105167 Gm24204 Grap2 L3mbtl2 Naga Serhl Pnpla3 Mir6392 Gtse1 Gramd4 Zbed4 Creld2 Alg12 Dennd6b Ppp6r2 Rabl2 Zcrb1 Pphln1 Prickle1 Pus7l Irak4 Slc48a1
ENSMUSG00000091050 Rnd1 Drc2 Arf3 Kcnh3 Nckap5l Smarcd1 Bin2 Spryd3 Sp1 Hnrnpa1 Zfp174 Adcy9 Nudt16l1 Gm16861 Txndc11 Ercc4 Abcc1 Snai2 Ube2l3 Hic2 Gm49573 Tmem191 Snap29 Pi4ka
Med15 Prodh Zdhhc8 Tango2 Gnb1l Rtl10 Cdc45 Abcf3 Gm15760 Vps8 BC106179 A230028O05Rik Il1rap Hes1 Ppp1r2 Pigx Cep19 Rnf168 Tfrc 1700007L15Rik Gm49706 Sec22a Cstdc4 Csta2 Ildr1
Cd80 Poglut1 Zdhhc23 Spice1 Rmp64 Cd200r3 Ccdc80 Cd200 Cd96 Cip2a Dzip3 Bbx Gm29686 Nxpe3 Nit2 Cmss1 Cpox Riox2 Arl13b Zfp654 Gm49604 Gm49226 Krtap19-9b Ifnar2 Son
Gart Gm48978 C2cd2 Mpc1 1700010I14Rik Dll1 BC002059 Zfp229 Zfp995 Zfp944 Zfp758 ENSMUSG00000098164 6330415G19Rik Zfp13 Tnfrsf12a Pdpk1 Tsc2 Nthl1 Tsr3 Gnptg 4930541O19Rik Gm50312 Mettl26 Mrpl28 Ergic1
Gm17382 Phf1 Rps10 ENSMUSG00000087387 Gm49804 Gm49801 Gm49861 Ppil1 Gm50068 ENSMUSG00000117575 Ccdc167 ENSMUSG00000117434 Wdr4 Ndufv3 Gm49999 Sik1 Akap8l Pglyrp2 Cyp4f41-ps Zfp472 Adamts10 Zfp414 H2-DMa H2-Ob ENSMUSG00000092415
Gpsm3 Pbx2 Ppt2 Gm20460 Zbtb12 Ehmt2 Hspa1b Hspa1l Hspa1a Clic1 Tnf H2-Q6 2310061I04Rik Gm16279 Abcf1 Gnl1 Prr3 Rpp21 Cenpq Mmut Enpp4 Clic5 ENSMUSG00000089849 ENSMUSG00000073394 Spats1
F630040K05Rik Zfp318 Ttbk1 Tbcc Taf8 ENSMUSG00000103753 Sgo1 Mpnd Mydgf Ndufa11 Vmac Nrtn Ehd3 Spast Slc30a6 Ttc27 Cdc42ep3 Gm17315 Galm Cox7a2l Zfp36l2 ENSMUSG00000117628 Ppp1r21 Gm7400 ENSMUSG00000063087
Gm18763 Usp14 Rbbp8 Gm50069 Gprasp3 Rmc1 Cabyr Zfp521 Taf4b Zscan30 Wdr33 Wdr36 Reep5 Pkd2l2 Etf1 Sil1 Gm50149 Smim33 C330008A17Rik Ankhd1 Tmco6 Pcdhgc4 Fchsd1 Dele1 1700086O06Rik
Gm15334 Tmed7 ENSMUSG00000086600 Srfbp1 Snx2 Zfp608 Gm4221 Lmnb1 C330018D20Rik Slc12a2 Gm50237 Adrb2 Gm9949 ENSMUSG00000114210 Gm50368 Spire1 Cep76 Rpl17 Adnp2 ENSMUSG00000118244 Gm50424 ENSMUSG00000117888 Fbxo15 1810055G02Rik Gm36608
Tcirg1 Ndufs8 Aldh3b1 ENSMUSG00000024869 Gm16312 Nudt8 4833408A19Rik Ndufv1 ENSMUSG00000097233 Rad9a Gm30082 Rbm4 Actn3 Zdhhc24 LOC132660285 Rab1b Klc2 ENSMUSG00000117710 Pacs1 Drap1 AI837181 Fibp Ehbp1l1 Znrd2 Gm50387
ENSMUSG00000043488 Neat1 ENSMUSG00000098986 Capn1 Mrpl49 Fau Nrxn2 Ppp1r14b Dnajc4 Macrod1 Naa40 Stx5a Nxf1 Tmem179b Taf6l B3gat3 Dagla Cd5 Cd6 Ms4a20 Ms4a6b Pfpl Gm47242 Ostf1 Nmrk1
Ptar1 Fxn Rfx3 Cdc37l1 Plgrkt ENSMUSG00000118374 Sgms1os1 Stambpl1 Fas Fgfbp3 Slc35g1 Hells Sorbs1 Aldh18a1 Tctn3 Entpd1 Ccnj Blnk Gm16541 Hps1 Gm16244 4933403J19Rik Cwf19l1 Scd1 Ndufb8
ENSMUSG00000117848 Btrc ENSMUSG00000114673 Poll Npm3 Gm15491 Oga Borcs7 Calhm2 1700001K23Rik Mir3086 ENSMUSG00000110210 Emx2 Emx2os Rab11fip2 ENSMUSG00000091378 Frmd4a Sephs1 Camk1d Usp6nl ENSMUSG00000118578 Gm13219 Gata3 Pter Rsu1
Gm13270 St8sia6 Ehmt1 Arrdc1 Zmynd19 Dph7 Pnpla7 Ndor1 Tmem203 Dpp7 Qsox2 Snapc4 Inpp5e Rapgef1 Slc27a4 Pkn3 Ier5l Eeig1 Lrsam1 Rpl12 Zbtb43 Gm13448 ENSMUSG00000085599 Glt6d2 Psmb7
Epc2 Lypd6 Scn3a Scn2a Gm13618 Gm37747 Mettl5 ENSMUSG00000085735 Slc25a12 Dlx1as Map3k20 Cdca7 Ift70b Fkbp7 Ccdc141 Btbd18 Selenoh Med19 Tmx2 Gm28635 Ssrp1 ENSMUSG00000080873 Ptpmt1 Celf1 Pacsin3
ENSMUSG00000075036 Pex16 Prdm11 Trp53i11 Gm10804 Mettl15 Emc4 Dph6 Gm13972 Meis2 D330050G23Rik Bahd1 Spint1 Rtf1 Rpap1 Serf2 Spg11 Sord Spata5l1 Coxfa4l3 Slc30a4 Myef2 Shc4 Eid1 Ap4e1
Ncaph Nphp1 Pdyn Ptpra Adissp ENSMUSG00000087405 Spef1 Cdc25b Smox Rassf2 Crls1 Gm14104 Ndufaf5 Esf1 Gm5535 ENSMUSG00000088213 Naa20 Ralgapa2 Thbd Cstdc2 Zfp120 Sdcbp2 Scrt2 Srxn1 Trib3
Kif3b Dnmt3b ENSMUSG00000079000 Chmp4b Spag4 Cpne1 Rbm12 Gm28036 ENSMUSG00000084113 Blcap Dhx35 Zhx3 Pkig Rbpjl Gm14302 Gm20458 Pcif1 Zfp335 Zfp335os Cd40 Ncoa3 Gm11464 Gm14321 Ripor3 Gm14236
Adnp ENSMUSG00000086348 Mims2 Rae1 Ctsz Lsm14b Psma7 Ss18l1 Osbpl2 Rps21 Mir3091 Cables2 Slco4a1 Ppdpf Zgpat Arfrp1 Rgs19 Zbtb10 Gm17806 Pag1 Impa1 Mecom Gm2979 Gnb4 Fxr1
Gm43077 Mccc1 Mccc1os Gm12532 Cetn4 Spry1 Gm42922 Intu Pgrmc2 Noct Foxo1 Nhlrc3 Proser1 Exosc8 Alg5 Spart Selenot Siah2 Gpr87 P2ry13 Aadacl2fm3 Plch1 Ssr3 ENSMUSG00000048916 ENSMUSG00000102677
Gm35584 Pdcd10 Serpini1 Fstl5 Rapgef2 6430573P05Rik Gucy1a1 Tmem131l Dclk2 1700113A16Rik Smg5 Ubqln4 ENSMUSG00000105204 Efna1 Pbxip1 Gm55835 Rps27 Npr1 S100a13 S100a1 S100a2 Mrpl9 Oaz3 Pogz Lysmd1
Scnm1 Mindy1 Ecm1 Plekho1 Sv2a Gm42743 Gm20628 H2bc18 Gphr Gja5 Acp6 Bcl9 Hmgcs2 Wars2 Man1a2 Cd101 Gm43135 Bcas2 Ptpn22 Rsbn1 ENSMUSG00000105659 Slc16a1 Cttnbp2nl Dennd2d Dram2
Cept1 Or11i1 Atxn7l2 Wdr47 Cnn3 Gm42928 Abcd3 Gclm ENSMUSG00000057359 Mir760 ENSMUSG00000105057 Gm43005 Casp6 Gm42449 Papss1 Bdh2 Ppp3ca H2az1 ENSMUSG00000105676 ENSMUSG00000088932 Rap1gds1 Stpg2 Selenof Hs2st1 Lpar3
Ifi44 Usp33 Cryz Tyw3 1810013D15Rik Cth Depdc1a Wls Bpnt2 Asph ENSMUSG00000092724 Ccne2 Pip4p2 Tmem64 Cpne3 Tstd3 Fbxl4 ENSMUSG00000083887 Mob3b Tzmp1 Ube2r2 ENSMUSG00000096974 Or13c7b Gm12493 Trmt10b
Stx17 Rnf20 Tmem245 Ptpn3 Ecpas Ptgr1 ENSMUSG00000046145 Slc31a2 Akna Tmem268 Megf9 Dmac1 Snapc3 Dennd4c ENSMUSG00000093065 Cdkn2b Jun Hook1 9530080O11Rik Patj Gm12801 Leprot Gm12710 Oma1 Plpp3
Dhcr24 Ssbp3 Lrrc42 Ift25 Ndc1 Lrp8 Mir761 Rnf11 9630013D21Rik Bend5 Tal1 Mob3c Mast2 Nasp Akr1a1 ENSMUSG00000070834 Hyi Tmem125 P3h1 AU022252 Ccdc30 Foxj3 Zmpste24 Mfsd2a ENSMUSG00000086443
Mycl Trit1 Akirin1 Sf3a3 Cdca8 Airim Trappc3 Clspn 5730409E04Rik Zscan20 Zfp362 Hpca Yars1 S100pbp Rbbp4 Zbtb8os Zbtb8a Hdac1 1700003M07Rik Pef1 Epb41 ENSMUSG00000083757 Trnau1ap Snora73a Snhg3
Fam76a Ahdc1 Wdtc1 Dhdds Crybg2 Ubxn11 Cnksr1 Pdik1l Extl1 Man1c1 Rsrp1 Clic4 Nipal3 Fuca1 Id3 Kdm1a ENSMUSG00000085823 Hp1bp3 Kif17 Otud3 Padi2 Casp9 Efhd2 Gm29367 4930455G09Rik
Mfn2 Srm Ciroz Pex14 Ube4b Tmem201 Spsb1 Gm13067 Rere Camta1 Thap3 Klhl21 Gm9768 Icmt Gm20421 Prkcz Fndc10 Sdf4 B3galt6 AW011738 Cdk6 Rundc3b Gm29254 Phtf2 Tmem60
Gm42660 Armc10 Fbxl13 ENSMUSG00000088359 Abcb8 ENSMUSG00000089475 Gm9924 Mpv17 Zfp512 ENSMUSG00000106950 ENSMUSG00000088514 Yes1 Depdc5 Ywhah Gm43851 Htt D5Ertd579e Mrfap1 Bst1 Lap3 Dhx15 Sepsecs Gm45495 Stim2 Rell1
Pgm2 Gm42569 Gm42733 Scfd2 Srd5a3 Rest Gm24524 Gm43147 Sec31a Coq2 Lrrc8b Rps15a-ps5 Rpl5 Idua Gm35315 Gm15559 Ttc28 Pitpnb ENSMUSG00000099219 Gm27680 2900026A02Rik Gm42913 Fam222a Mir6240 2210016L21Rik
Sirt4 Cit Gm43637 Pebp1 Vsig10 ENSMUSG00000072688 Rfc5 ENSMUSG00000086075 Fbxo21 ENSMUSG00000088085 Med13l Trafd1 Gm42020 Naa25 Atxn2 Sh2b3 Ppp1cc Tctn1 P2rx7 Rnf34 A930024E05Rik Setd1b Gm15751 Gm42651 Gm43661
Abcb9 Atp6v0a2 Ran Vkorc1l1 Tpst1 Kctd7 Sbds Castor2 Gm15627 Gtf2ird2 Eif4h Tmem270 Gm43372 Tbl2 ENSMUSG00000080473 ENSMUSG00000106913 Styxl1 Mdh2 Rasa4 Sh2b2 Ift22 Gnb2 ENSMUSG00000090873 Epo ENSMUSG00000029720
Fbxo24 Lamtor4 A430033K04Rik Dnaaf5 ENSMUSG00000086873 Get4 Cox19 Mrm2 Nudt1 Snx8 Rnf216 Zfp12 ENSMUSG00000097287 Aimp2 ENSMUSG00000079109 Mir7039 Arpc1b Rpl21 Gtf3a Polr1d Pan3 Katnal1 Gm15411 Hsph1 N4bp2l1
